Organism: Macaca mulatta
Source: Gene Ontology annotations
Aspect: biological process
Evidence codes: IEA electronic annotation

Genes annotated directly (2):
- CCDC6 (coiled-coil domain containing 6): involved in, IEA
- MTOR (mechanistic target of rapamycin kinase): involved in, IEA

GO term: positive regulation of SCF-dependent proteasomal ubiquitin-dependent catabolic process
Any process that starts or increases the rate, frequency or extent of SCF-dependent proteasomal ubiquitin-dependent protein catabolic process, the chemical reactions and pathways resulting in the breakdown of a protein or peptide by hydrolysis of its peptide bonds, initiated by the covalent attachment of ubiquitin, with ubiquitin-protein ligation catalyzed by an SCF (Skp1/Cul1/F-box protein) complex, and mediated by the proteasome.
Identifier: GO:0062027
Parent terms: is a positive regulation of proteasomal ubiquitin-dependent protein catabolic process; is a regulation of SCF-dependent proteasomal ubiquitin-dependent protein catabolic process
Regulates: positively regulates SCF-dependent proteasomal ubiquitin-dependent protein catabolic process
